# Capapp

Organism: Caenorhabditis elegans
Source: WormBase anatomy annotations

embryonic cell

Genes expressed here (4):
- attf-4 (AT hook-containing protein attf-4): WBPaper00040986
- hcp-3 (Histone H3-like centromeric protein hcp-3): uncertain, WBPaper00005281
- unc-130 (Forkhead box protein unc-130): WBPaper00040986
- egl-5 (Homeobox protein egl-5): WBPaper00040986

Identifier: WBbt:0006298
Parent terms: is a embryonic cell
